Disease: autosomal recessive nonsyndromic deafness 89
Species: Mus musculus
Database: Alliance of Genome Resources disease annotations
Description: An autosomal recessive nonsyndromic deafness that has material basis in mutation in the KARS gene on chromosome 16q23.
Identifier: DOID:0110534
Synonyms: AUTOSOMAL RECESSIVE NONSYNDROMIC HEARING LOSS 89; DEAFNESS, AUTOSOMAL RECESSIVE 89; DFNB89
Parent terms: is a autosomal recessive nonsyndromic deafness
Evidence codes: IEA electronic annotation

Associated genes (1):
- Kars1 (lysyl-tRNA synthetase 1): implicated via orthology, IEA based on KARS1 (Hsa), KRS1 (Sce)
